Organism: Homo sapiens
Source: Enrichr library CellMarker Augmented 2021
Set type: marker genes of a cell type
Resource: http://biocc.hrbmu.edu.cn/CellMarker/

Genes (100):
- ADGRG6 (adhesion G protein-coupled receptor G6)
- ANG (angiogenin)
- ANO1 (anoctamin 1)
- AP1M2 (adaptor related protein complex 1 subunit mu 2)
- ARHGEF16 (Rho guanine nucleotide exchange factor 16)
- ASS1 (argininosuccinate synthase 1)
- BCAM (basal cell adhesion molecule (Lutheran blood group))
- BOK (BCL2 family apoptosis regulator BOK)
- C11orf52 (chromosome 11 open reading frame 52)
- C19orf33 (chromosome 19 open reading frame 33)
- C1orf226 (chromosome 1 open reading frame 226)
- CARD10 (caspase recruitment domain family member 10)
- CBLC (Cbl proto-oncogene C)
- CCND1 (cyclin D1)
- CD151 (CD151 molecule (Raph blood group))
- CD276 (CD276 molecule)
- CD63 (CD63 molecule)
- CD9 (CD9 molecule)
- CDC42EP1 (CDC42 effector protein 1)
- CLDN1 (claudin 1)
- CLDN23 (claudin 23)
- CLDN3 (claudin 3)
- CLDN4 (claudin 4)
- CLDN7 (claudin 7)
- CTDSPL (CTD small phosphatase like)
- CTNNA1 (catenin alpha 1)
- CTTN (cortactin)
- DOCK1 (dedicator of cytokinesis 1)
- DSP (desmoplakin)
- EFNA1 (ephrin A1)
- EPHA2 (EPH receptor A2)
- EPO (erythropoietin)
- EPS8L2 (EPS8 signaling adaptor L2)
- ERBB2 (erb-b2 receptor tyrosine kinase 2)
- ERBB3 (erb-b2 receptor tyrosine kinase 3)
- ERRFI1 (ERBB receptor feedback inhibitor 1)
- FTLP14 (ferritin light chain pseudogene 14)
- GNG12 (G protein subunit gamma 12)
- GOLT1A (golgi transport 1A)
- GRB7 (growth factor receptor bound protein 7)
- IDH1 (isocitrate dehydrogenase (NADP(+)) 1)
- IL22RA1 (interleukin 22 receptor subunit alpha 1)
- ITGB5 (integrin subunit beta 5)
- JUP (junction plakoglobin)
- KIF12 (kinesin family member 12)
- KRT18 (keratin 18)
- KRT19 (keratin 19)
- KRT8 (keratin 8)
- LAD1 (ladinin 1)
- LAMB2 (laminin subunit beta 2)
- MAL2 (mal, T cell differentiation protein 2)
- MAOA (monoamine oxidase A)
- MAT1A (methionine adenosyltransferase 1A)
- NECTIN2 (nectin cell adhesion molecule 2)
- NHERF2 (NHERF family PDZ scaffold protein 2)
- NHSL3 (NHS like 3)
- OVOL1 (ovo like transcriptional repressor 1)
- OVOL2 (ovo like zinc finger 2)
- PACSIN3 (protein kinase C and casein kinase substrate in neurons 3)
- PERP (p53 apoptosis effector related to PMP22)
- PKP3 (plakophilin 3)
- PPIC (peptidylprolyl isomerase C)
- PRSS22 (serine protease 22)
- PTPRF (protein tyrosine phosphatase receptor type F)
- PXDC1 (PX domain containing 1)
- RAB13 (RAB13, member RAS oncogene family)
- RAB17 (RAB17, member RAS oncogene family)
- RHBDF1 (rhomboid 5 homolog 1)
- RHOC (ras homolog family member C)
- RHOD (ras homolog family member D)
- RIPK4 (receptor interacting serine/threonine kinase 4)
- RNF128 (ring finger protein 128)
- RTKN (rhotekin)
- S100A13 (S100 calcium binding protein A13)
- S100A14 (S100 calcium binding protein A14)
- S100A16 (S100 calcium binding protein A16)
- SCNN1A (sodium channel epithelial 1 subunit alpha)
- SDC1 (syndecan 1)
- SDC4 (syndecan 4)
- SEMA3F (semaphorin 3F)
- SERINC2 (serine incorporator 2)
- SERPINA5 (serpin family A member 5)
- SH3BP4 (SH3 domain binding protein 4)
- SLC44A3 (solute carrier family 44 member 3)
- SNX7 (sorting nexin 7)
- SOWAHC (sosondowah ankyrin repeat domain family member C)
- SPR (sepiapterin reductase)
- TACSTD2 (tumor associated calcium signal transducer 2)
- TAX1BP3 (Tax1 binding protein 3)
- TM4SF1 (transmembrane 4 L six family member 1)
- TMEM37 (transmembrane protein 37)
- TMEM51 (transmembrane protein 51)
- TMEM54 (transmembrane protein 54)
- TNFRSF12A (TNF receptor superfamily member 12A)
- TRPV4 (transient receptor potential cation channel subfamily V member 4)
- TSPAN9 (tetraspanin 9)
- TST (thiosulfate sulfurtransferase)
- UNC93A (unc-93 homolog A)
- VWA1 (von Willebrand factor A domain containing 1)
- YAP1 (Yes1 associated transcriptional regulator)

Set: Eosinophil:Sputum
